# LARGE

Organism: Homo sapiens
Source: miEAA, NPInter mature

microRNAs (9):
- hsa-miR-1202
- hsa-miR-186-3p
- hsa-miR-2114-3p
- hsa-miR-29a-3p
- hsa-miR-3164
- hsa-miR-3194-5p
- hsa-miR-383-5p
- hsa-miR-4323
- hsa-miR-495-3p
